# abnormal uterus size

Organism: Mus musculus (genes given as human orthologs)
Source: Harmonizome dataset MPO Gene-Phenotype Associations
Set type: phenotype
Association: gene-phenotype associations from phenotyping studies of knockout mice
Measurement: association by various assays depending on phenotype

anomaly in the size of the female organ of gestation (Mammalian Phenotype Ontology, MP_0004902)

Genes (69):
- ACVR2A (activin A receptor type 2A)
- APC (APC regulator of Wnt signaling pathway)
- ARID5B (AT-rich interaction domain 5B)
- BAX (BCL2 associated X, apoptosis regulator)
- BMAL1 (basic helix-loop-helix ARNT like 1)
- BRCA1 (BRCA1 DNA repair associated)
- CABLES1 (Cdk5 and Abl enzyme substrate 1)
- CBS (cystathionine beta-synthase)
- CDK2 (cyclin dependent kinase 2)
- CDKN1C (cyclin dependent kinase inhibitor 1C)
- CENPB (centromere protein B)
- CFTR (CF transmembrane conductance regulator)
- CGA (glycoprotein hormones, alpha polypeptide)
- CHST10 (carbohydrate sulfotransferase 10)
- CHST8 (carbohydrate sulfotransferase 8)
- CRTC1 (CREB regulated transcription coactivator 1)
- CYP11B2 (cytochrome P450 family 11 subfamily B member 2)
- CYP19A1 (cytochrome P450 family 19 subfamily A member 1)
- CYP27B1 (cytochrome P450 family 27 subfamily B member 1)
- CYP7B1 (cytochrome P450 family 7 subfamily B member 1)
- DHX58 (DExH-box helicase 58)
- DRD2 (dopamine receptor D2)
- EGR1 (early growth response 1)
- EPHA1 (EPH receptor A1)
- ERRFI1 (ERBB receptor feedback inhibitor 1)
- ESR1 (estrogen receptor 1)
- FANCC (FA complementation group C)
- FANCL (FA complementation group L)
- FSHB (follicle stimulating hormone subunit beta)
- FSHR (follicle stimulating hormone receptor)
- GHR (growth hormone receptor)
- GNRH1 (gonadotropin releasing hormone 1)
- GNRHR (gonadotropin releasing hormone receptor)
- HMGA2 (high mobility group AT-hook 2)
- IGF2R (insulin like growth factor 2 receptor)
- KISS1 (KiSS-1 metastasis suppressor)
- KISS1R (KISS1 receptor)
- KL (klotho)
- LBR (lamin B receptor)
- LEPR (leptin receptor)
- LGR4 (leucine rich repeat containing G protein-coupled receptor 4)
- LHB (luteinizing hormone subunit beta)
- LHCGR (luteinizing hormone/choriogonadotropin receptor)
- LHX3 (LIM homeobox 3)
- LHX9 (LIM homeobox 9)
- LMX1A (LIM homeobox transcription factor 1 alpha)
- MARK2 (microtubule affinity regulating kinase 2)
- NHLH2 (nescient helix-loop-helix 2)
- NPC1 (NPC intracellular cholesterol transporter 1)
- NPR2 (natriuretic peptide receptor 2)
- NR5A2 (nuclear receptor subfamily 5 group A member 2)
- PAX8 (paired box 8)
- PGR (progesterone receptor)
- PHB2 (prohibitin 2)
- POSTN (periostin)
- PROKR2 (prokineticin receptor 2)
- RBMS1 (RNA binding motif single stranded interacting protein 1)
- SGPL1 (sphingosine-1-phosphate lyase 1)
- SIRT1 (sirtuin 1)
- SP4 (Sp4 transcription factor)
- TIMP1 (TIMP metallopeptidase inhibitor 1)
- TIPARP (TCDD inducible poly(ADP-ribose) polymerase)
- TP63 (tumor protein p63)
- TRIM25 (tripartite motif containing 25)
- UBE3A (ubiquitin protein ligase E3A)
- VDR (vitamin D receptor)
- VGF (VGF nerve growth factor inducible)
- WHRN (whirlin)
- WNT7A (Wnt family member 7A)

Link: http://www.informatics.jax.org/searches/Phat.cgi?id=MP:0004902
